regulation of fungal-type cell wall organization
Candida dubliniensis CD36, Gene Ontology annotations

Any process that modulates the rate, frequency or extent of the formation, arrangement of constituent parts, or disassembly of the fungal-type cell wall.

Identifier: GO:0060237
Synonyms: regulation of fungal-type cell wall organisation
Parent terms: is a regulation of cellular component organization; is a regulation of cell wall organization or biogenesis
Regulates: regulates fungal-type cell wall organization
Aspect: biological process
Evidence codes: IEA electronic annotation

Genes annotated directly (1):
- CD36_86080 (uncharacterized protein): acts upstream of or within, IEA
